GO term: endodeoxyribonuclease activator activity
Species: Homo sapiens
Database: Gene Ontology annotations
Description: Binds to and increases the activity of an endodeoxyribonuclease.
Identifier: GO:0140656
Parent terms: is a nuclease activator activity
Aspect: molecular function
Evidence codes: IDA direct assay

Genes annotated directly (1):
- HMGB1 (high mobility group box 1): enables, IDA PMID:17803946
